Gene set: coloboma
Species: Homo sapiens
Database: Harmonizome dataset GWASdb SNP-Phenotype Associations
Description: An eye disease characterized by missing pieces of tissue in structures that form the eye, such as the iris, retina, choroid or optic disc. (Human Disease Ontology, DOID_12270)
Link: http://jjwanglab.org/gwasdb/gwasdb2/gwasdb2/go_trait/HP:0000589
Set type: phenotype
Association: gene-phenotype associations by manual GWAS curation
Measurement: genetic association by data aggregation from genome-wide association and other genetic association studies

Genes (44):
HBB, OR51F1, OR51B5, ABO, ATP2B4, CDH13, POMGNT2, ZNF804A, DDC, NR1I2, OR51E2, MAST2, DIS3L2, SLC24A3, PLXNA4, MTHFD1L, CNNM1, PLEKHA6, PRKN, FAM53B, CIAPIN1, MAML2, STON2, WWOX, MEIS1,
MTMR10, HNMT, POLR2C, TSHZ2, STAC, HNRNPUL1, OR13D1, CHST11, GABRG3, LRRTM4, LOC648987, RYR2, ZNF329, HIVEP3, OPCML, LOC400927, LINC01587, DCLK1, DEPTOR
